embryonic cell organization biogenesis variant WBPhenotype:0000764
Caenorhabditis elegans, WormEnrichr library RNAi Phenotypes WormBase 2018

Set type: genes associated with a phenotype

Genes (14):
- arx-2 (Actin-related protein 2)
- arx-3 (Actin-related protein 2/3 complex subunit)
- arx-4 (putative actin-related protein 2/3 complex subunit 2)
- cyk-1 (WAPL domain-containing protein)
- dsh-2 (DiSHevelled related)
- F56A11.6 (uncharacterized protein)
- gex-2 (Cytoplasmic FMR1-interacting protein homolog)
- gsk-3 (Glycogen synthase kinase-3)
- mel-28 (Protein mel-28)
- mig-5 (Segment polarity protein dishevelled homolog mig-5)
- mom-2 (Protein mom-2)
- mom-5 (Protein mom-5)
- sas-4 (Spindle assembly abnormal protein 4)
- spd-2 (Spindle-defective protein 2)
